TG(24:1(15Z)/18:2(9Z,12Z)/22:5(4Z,7Z,10Z,13Z,16Z))
Homo sapiens, Harmonizome dataset HMDB Metabolites of Enzymes

Link: http://www.hmdb.ca/metabolites/HMDB52165
Set type: metabolite
Association: protein-metabolite associations by manual literature curation
Measurement: association by literature curation

Genes (34):
APOA1, APOA4, APOA5, APOB, APOC3, APOE, CD36, CEL, CES1, CETP, CPT1A, CPT1B, CPT2, DGAT1, DGAT2, LIPA, LIPC, LIPE, LIPF, LIPG, LPL, MGLL, MOGAT1, MOGAT2, MOGAT3,
MTTP, P4HB, PLB1, PNLIP, PNLIPRP1, PNLIPRP2, PNPLA3, PNPLA4, SLC27A1
